Disease: acute stress disorder
Species: Xenopus tropicalis
Database: Alliance of Genome Resources disease annotations
Description: An anxiety disorder that has symptom flashbacks, has symptom bad dreams, has symptom frightening thoughts, has symptom avoidance or has symptom hyperarousal of PTSD occurring within one month of a traumatic experience as Acute Stress Disorder or ASD.
Identifier: DOID:6088
Synonyms: acute stress disorders; acute stress disorders, traumatic; acute stress reaction; traumatic stress disorder; traumatic stress disorders
Parent terms: is a anxiety disorder; is a Trauma and Stressor Related Disorders
Child terms with annotated genes: post-traumatic stress disorder (17)
Evidence codes: IEA electronic annotation

Associated genes (8):
- ache (acetylcholinesterase (Cartwright blood group)): marker via orthology, IEA based on Ache (Rno)
- apcs.3 (amyloid P component, serum gene 1): marker via orthology, IEA based on CRP (Hsa)
- apcs.2 (amyloid P component, serum, gene 2): marker via orthology, IEA based on CRP (Hsa)
- htr2a (5-hydroxytryptamine (serotonin) receptor 2A, G protein-coupled): implicated via orthology, IEA based on Htr2a (Rno)
- bdnf (brain-derived neurotrophic factor): marker via orthology, IEA based on Bdnf (Rno)
- tph2 (tryptophan hydroxylase 2): implicated via orthology, IEA based on Tph2 (Rno)
- crp.2 (C-reactive protein, pentraxin-related, gene 2): marker via orthology, IEA based on CRP (Hsa)
- crp.1 (C-reactive protein, pentraxin-related, gene 1): marker via orthology, IEA based on CRP (Hsa)

Further genes annotated to more specific terms (15):
- adcyap1r1 (adenylate cyclase activating polypeptide 1 (pituitary) receptor type I)
- ank3 (ankyrin 3, node of Ranvier (ankyrin G))
- bax (BCL2-associated X protein)
- bcl2 (B-cell CLL/lymphoma 2)
- casp1 (caspase 1)
- casp9 (caspase 9)
- grin2a (glutamate receptor, ionotropic, N-methyl D-aspartate 2A)
- hspa5 (heat shock protein family A (Hsp70) member 5)
- mdm2 (MDM2 proto-oncogene)
- nr3c1 (nuclear receptor subfamily 3 group C member 1)
- ntrk2 (neurotrophic receptor tyrosine kinase 2)
- oprm1 (opioid receptor, mu 1)
- pdia3 (protein disulfide isomerase family A member 3)
- sigmar1 (sigma non-opioid intracellular receptor 1)
- wfs1 (Wolfram syndrome 1 (wolframin))
